Gene list: lateral line ganglion development (GO:0048890)
Species: Danio rerio
Database: FishEnrichr library GO Biological Process GeneRIF Predicted zscore
Set type: genes predicted for the term from their co-expression with genes already linked to it

Genes (104):
kremen1, tp63, sfrp1a, atoh1a, msgn1, pcdh18b, her8a, dld, wnt5b, hey1, foxc1a, selenon, sae1, nkx2.7, fzd7a, e2f7, itga8, cyp26a1, otol1a, grem2b, barx1, gpc4, actl6a, fscn2b, pitx2,
fgf8a, rax, dcbld2, meis3, ccndx, sp9, dlx2a, nog1, s100s, smo, hes1, foxc1b, sox21a, yap1, myo6b, otx2a, tfap2a, arf1, her1, wnt3a, meox1, tfap2c, nop10, nucleolin, igf2bp1,
fgf3, irx7, sec31a, dhfr, cdx4, rbm24a, crabp2b, cdk1, net1, fgf24, dlx3b, hoxb1a, crabp2a, gar1, olig4, utp25, slc17a8, carm1, cdkn1ca, lamb1a, gsc, gbx2, ybx1, pcsk5a, rps19,
bmp2b, ewsr1a, nom1, dlx1a, cers2b, bmp2a, snai1a, cyp2aa9, hspb1, myf5, nxt2, nr2f1b, id1, wls, fgf10b, alcamb, pes1, lft1, ism1, dpy30, wee1, selenoh, hoxd4a, dlx5a, serpinh1b,
hes3, pax2a, efnb2b, gfi1aa
